GO term: negative regulation of reactive oxygen species metabolic process
Species: Mus musculus
Database: Gene Ontology annotations
Description: Any process that stops, prevents or reduces the frequency, rate or extent of reactive oxygen species metabolic process.
Identifier: GO:2000378
Synonyms: negative regulation of reactive oxygen species metabolism; negative regulation of ROS metabolic process
Parent terms: is a negative regulation of metabolic process; is a regulation of reactive oxygen species metabolic process
Regulates: negatively regulates reactive oxygen species metabolic process
Child terms with annotated genes: negative regulation of hydrogen peroxide metabolic process (6); negative regulation of superoxide anion generation (4); negative regulation of reactive oxygen species biosynthetic process (25)
Aspect: biological process
Evidence codes: IDA direct assay; IEA electronic annotation; IMP mutant phenotype; ISO sequence orthology; ISS sequence or structural similarity

Genes annotated directly (14):
- Sirt2 (sirtuin 2): involved in, IMP PMID:17521387
- Vdac1 (voltage-dependent anion channel 1): involved in, IMP PMID:25470454
- Tigar (Trp53 induced glycolysis regulatory phosphatase): acts upstream of or within, IMP (negatively regulates reactive oxygen species metabolic process) PMID:22044588
- Trim30a (tripartite motif-containing 30A): involved in, IMP PMID:21048113
- Hk2 (hexokinase 2): involved in, IMP PMID:22517678
- Pax2 (paired box 2): involved in, ISS; ISO
- Bcr (BCR activator of RhoGEF and GTPase): acts upstream of or within, IMP PMID:7889565
- Birc3 (baculoviral IAP repeat-containing 3): involved in, IMP (happens during negative regulation of necroptotic process) PMID:21052097
- Cryab (crystallin, alpha B): involved in, ISO; IEA
- Map3k7 (mitogen-activated protein kinase kinase kinase 7): involved in, IMP (happens during negative regulation of necroptotic process) PMID:21052097
- Mycn (Mycn proto-oncogene, bHLH transcription factor): involved in, IDA PMID:17357786
- Trp53 (transformation related protein 53): acts upstream of or within, IMP (negatively regulates reactive oxygen species metabolic process) PMID:22044588
- Tfap2a (transcription factor AP-2, alpha): involved in, ISS; ISO
- Plin5 (perilipin 5): involved in, IMP PMID:22532565

Genes annotated directly: involved in, IEA; ISO (5):
- Brca1 (breast cancer 1, early onset)
- Mmp3 (matrix metallopeptidase 3)
- Pink1 (PTEN induced putative kinase 1)
- Prkn (parkin RBR E3 ubiquitin protein ligase)
- Sirt5 (sirtuin 5)

Genes annotated directly: involved in, ISO (4):
- Esr2 (estrogen receptor 2 (beta))
- G6pd2 (glucose-6-phosphate dehydrogenase 2)
- G6pdx (glucose-6-phosphate dehydrogenase X-linked)
- Sirt3 (sirtuin 3)

Further genes annotated to more specific terms (30):
Ins2, Stat3, Crp, Coxfa4l2, Mpv17l, Ptgr1, Adcy10, Pon3, Hbp1, Rhoa, Acp5, Ctns, Hif1a, Mt3, Mfn2, Ins1, Hdac6, Akt1, Abcb7, Fyn, Abcd2, Abcd1, Smarca4, Ppara, Hspd1,
Ca3, Ndufc2, Cflar, Sirt1, Park7
